Organism: Arabidopsis thaliana
Source: Gene Ontology annotations
Aspect: cellular component
Evidence codes: IBA biological aspect of ancestor

Genes annotated directly (1):
- INP1 (transcription factor): is active in, IBA

GO term: pollen aperture
An area where exine is reduced or absent, in the pollen wall.
Identifier: GO:0062074
Parent terms: is a cellular anatomical structure; part of pollen wall
